Transcription factor: IRF2 (interferon regulatory factor 2)
Species: Homo sapiens
Database: ChEA3 tissue library, ovary
Content: genes co-expressed with the factor in samples of this tissue

Co-expressed genes (300):
WAS, ALDH7A1P2, NUS1P1, SIRT2, CACNA1H, RP11-52B19.10, RP11-106M3.2, RP11-457M11.6, RP11-12J10.3, GAPDHP70, RP11-490H24.5, AHCYP7, FTLP14, IGLL3P, CARD8, CCDC32, RP11-383J24.2, RP11-631M6.2, AL365273.1, SPN, ATXN7L1, MDS2, PRDX2P2, TLK1, CFAP144P2,
GRIP2, OR4A48P, PLA2G2C, IGHV3-25, SIRPD, TRAF6P1, AZU1P1, ALOX5, TRIM63, MLYCD, RP11-486O13.3, C1DP4, GPR101, MTND5P27, RPL12P30, PGAM1P12, GAPDHP47, MAX, RPS10P20, AC000374.1, MTND1P8, OR7E111P, RP11-46B11.2, RPL7AP73, CSF2RBP1,
RP11-456J20.1, NUDT7, AL356585.1, AL356585.2, RP11-341G5.2, RP11-312J18.5, RP11-113A11.1, KLF7, TREH, CD68, PGAM1P9, ZNF652, MTCO1P11, ABCB5, RP11-485M7.1, AC236040.1, AC208162.1, AC225828.1, AC254847.1, CHRM2, GBP3, DOCK8, HNRNPA1P53, BTN2A2, LL0XNC01-16G2.1,
CTD-2102P23.1, BNIP3P37, RP11-77K12.7, SKIDA1, RPAP1, RP11-570L14.1, RP11-369G6.2, NDUFAF4P1, TREX1, SPAG8, ANOS2P, BTF3P4, ENPP7P12, C9orf78, RP11-386M24.4, CBX1P2, MOB3C, RP11-464D20.2, MEIG1, RP11-1G11.2, RP11-124D2.7, PGAM1P10, AC010240.2, H2BP1, RHBDL2,
FABP5P11, DDX11L9, NR1I2, PABPC1P1, TRAV3, RP11-325E14.5, RP11-757G14.3, ASMT, TBX19, NKD2, RP3-375P9.2, ZBTB8OSP2, LIMD2, BNIP3P27, CARM1LP, PDSS1P1, TSSK6, KCNJ10, MPZ, SHFL, PLCB2, PHB1P5, RP3-347M6.2, MTHFD2P1, GLRX,
PGAM1P6, AC092798.2, RP11-434C1.4, RP11-1267H10.3, IGHVIV-44-1, RP11-455G16.1, GEMIN8P4, TSPAN14, GNPDA2, HNRNPMP1, LDLRAD4, SERPING1, RP11-409C19.2, OR4A12P, FAM9A, GCNT1P1, TRABD2B, RP11-307E17.11, RP11-72K17.1, RP4-631H13.5, BAZ2A, PTAFR, RP11-1006G14.3, MNT, HLA-DPA1,
OR13K1P, SSX5, SLCO2B1, PNLIPP1, UCP3, PSMB10, NINJ2, TOM1, MEF2C, RP11-266I3.1, OR2R1P, AL137860.1, RP11-1099M24.7, RP11-655B23.1, TIGIT, LCP2, CTC-459F4.7, LGALS9, CDHR3, KCTD13, CAV3, SNX27, RP11-345K9.3, OR51A10P, TMEM134,
CAMK4, KLF4P1, GAPDHP38, PTMAP4, PTK2B, SLC37A2, RBM33, RP11-622A1.1, CELP, NDE1P2, CTD-3006G17.2, USP17L15, GIMAP6, UBA7, OLR1, ACCS, IL32, GCNT1P3, RP11-603B24.1, RARB, LAIR1, RPL12P1, RBM28, GABRB2, MYL4,
MMP9, PRKXP1, ZNF418, RP11-446E24.4, NLRP1, AK8, RP11-791G16.2, YBX1P10, MPEG1, SMAP2, MKRN2OS, DSCAM, KARS1P3, APLNR, PSMD10P3, KBTBD12, PF4, VPS35L, KXD1, IL2RG, CYP4F11, RP11-229P13.27, TGFBR3, CD99P1, ETV4,
MLLT6, POU2AF3, ZNF705D, SPATA21, TIRAP, RPL5P13, MTCO1P18, MYL6P5, PMPCAP1, RP11-511P7.4, FAM8A6P, CRTC3, FYB1, USB1, GGN, RP1-95L4.2, TRBV2, AC067945.3, POLR3GP1, FGD2, FCGR3A, ATF4P3, TSLIG1, HNRNPA1P33, GDF7,
CYLC2, ABHD1, IGLV1-51, PAX4, ZNF660, IGKV3D-31, HLX, PSKH1, LL0XNC01-116E7.5, ARSLP1, DLGAP3, STAB1, HYPK, SP2, NARF, EVI2B, RP11-797H7.1, SOX9, SEPTIN3, RHBDF2, MRC1, SULT1A2, C1QC, RP11-145E5.5, LAX1,
CSF1R, RP11-444B24.2, CD37, CHRNB1, STPG3, TAL1, CD4, ZC3H7B, CD72, PLIN5, RP11-432M8.3, LAT2, HCST, TGIF2P1, SCRT2, JAKMIP3, LRRC56, DCAF1, CREB3L3, LAMTOR5, GMIP, CICP17, RP11-474D14.2, TMEM140, RP11-192C21.1
